Organism: Candidozyma auris
Source: Gene Ontology annotations
Aspect: molecular function
Evidence codes: IEA electronic annotation

Genes annotated directly (1):
- CJI97_004215: enables, IEA

GO term: heme oxygenase (decyclizing) activity
Catalysis of the reaction: heme b + 3 O2 + 3 reduced [NADPH-hemoprotein reductase] = biliverdin + CO + Fe2+ + H+ + 3 H2O + 3 oxidized [NADPH-hemoprotein reductase].
Identifier: GO:0004392
Synonyms: haem oxygenase (decyclizing) activity
Parent terms: is a oxidoreductase activity, acting on paired donors, with incorporation or reduction of molecular oxygen, reduced flavin or flavoprotein as one donor, and incorporation of one atom of oxygen
